Organism: Caenorhabditis elegans
Source: WormEnrichr library GO Biological Process AutoRIF
Set type: genes linked to the term through PubMed papers that mention both

Genes (36):
- ced-3 (Cell death protein 3 subunit p17)
- ced-4 (Cell death protein 4)
- ced-9 (Apoptosis regulator ced-9)
- cey-3 (CSD domain-containing protein)
- cgh-1 (ATP-dependent RNA helicase cgh-1)
- csp-3 (Non-catalytic caspase homolog csp-3)
- daf-16 (Forkhead box protein O)
- dyn-1 (Dynamin)
- egl-1 (Programmed cell death activator egl-1)
- egl-44 (TEA domain-containing protein;Transcription enhancer factor-like protein egl-44)
- egl-46 (Transcription factor egl-46)
- fsn-1 (F-box/SPRY domain-containing protein 1)
- gck-1 (Germinal center kinase 1;non-specific serine/threonine protein kinase)
- gld-1 (Female germline-specific tumor suppressor gld-1)
- hsp-16.2 (Heat shock protein hsp-16.2;SHSP domain-containing protein)
- let-60 (Ras protein let-60)
- lig-4 (DNA ligase IV)
- lin-14 (Protein lin-14)
- lin-32 (Protein lin-32)
- lipl-4 (Lipase lipl-4)
- lst-4 (PX domain-containing protein;Sorting nexin lst-4)
- mab-3 (Protein male abnormal 3)
- mec-3 (Mechanosensory protein 3)
- mpk-1 (Mitogen-activated protein kinase mpk-1)
- pha-4 (Defective pharyngeal development protein 4)
- phg-1 (Growth arrest-specific protein 1 homolog)
- rab-5 (small monomeric GTPase)
- rpm-1 (E3 ubiquitin-protein ligase rpm-1)
- rsf-1 (Ras association domain-containing protein 1 homolog)
- sacy-1 (RNA helicase)
- sem-4 (Spalt-like protein sem-4)
- spr-1 (REST corepressor spr-1)
- tir-1 (ADP-ribosyl cyclase/cyclic ADP-ribose hydrolase;NAD(+) hydrolase tir-1;Sterile alpha and TIR motif-containing protein 1)
- twk-1 (Potassium channel domain-containing protein)
- unc-86 (Transcription factor unc-86)
- vps-34 (Phosphatidylinositol 3-kinase catalytic subunit type 3)

Set: negative regulation of cell death (GO:0060548)
